Organism: Rattus norvegicus
Source: Gene Ontology annotations
Aspect: biological process
Evidence codes: IBA biological aspect of ancestor; IEA electronic annotation; ISO sequence orthology; ISS sequence or structural similarity

Genes annotated directly (6):
- Cd2 (Cd2 molecule): involved in, IBA; IEA; ISO
- Cd48 (Cd48 molecule): involved in, IBA; ISO
- Il18 (interleukin 18): acts upstream of or within, ISO
- Il18r1 (interleukin 18 receptor 1): acts upstream of or within, ISO
- Klrk1: acts upstream of or within, ISO
- Ncr3 (natural cytotoxicity triggering receptor 3): involved in, ISS; IBA; ISO

Genes annotated directly: involved in, ISO (6):
- Bag6 (BAG cochaperone 6)
- Fcgr3a (Fc gamma receptor 3A)
- Ifne (interferon, epsilon)
- Prdx1 (peroxiredoxin 1)
- Rasgrp1 (RAS guanyl releasing protein 1)
- Vav1 (vav guanine nucleotide exchange factor 1)

Genes annotated directly: involved in, IEA; ISO (4):
- Fyn (FYN proto-oncogene, Src family tyrosine kinase)
- Il12b (interleukin 12B)
- Nfkbiz (NFKB inhibitor zeta)
- Sh2d1a (SH2 domain containing 1A)

Further genes annotated to more specific terms (40):
- Axl (Axl receptor tyrosine kinase)
- Cd244l1 (CD244 molecule like 1)
- Coro1a (coronin 1A)
- Elf4 (E74 like ETS transcription factor 4)
- Emp2 (epithelial membrane protein 2)
- Flt3lg (Fms related receptor tyrosine kinase 3 ligand)
- Hectd1 (HECT domain E3 ubiquitin protein ligase 1)
- Id2 (inhibitor of DNA binding 2)
- Ifna1 (interferon, alpha 1)
- Ifna4 (interferon, alpha 4)
- Ifna4l1 (interferon, alpha 4 like 1)
- Ifna5 (interferon, alpha 5)
- Ifnb1 (interferon beta 1)
- Ifnk (interferon kappa)
- Ikzf1 (IKAROS family zinc finger 1)
- Il11ra1 (interleukin 11 receptor subunit alpha 1)
- Kat7 (lysine acetyltransferase 7)
- Kctd9 (potassium channel tetramerization domain containing 9)
- LOC120103158 (interferon alpha-12-like)
- LOC120103159 (interferon alpha-12-like)
- Mertk (MER proto-oncogene, tyrosine kinase)
- Nfil3 (nuclear factor, interleukin 3 regulated)
- Nkg7
- Pbx1 (PBX homeobox 1)
- Ptprc (protein tyrosine phosphatase, receptor type, C)
- Rab27a (RAB27A, member RAS oncogene family)
- Rabl3 (RAB, member of RAS oncogene family-like 3)
- Slamf1 (signaling lymphocytic activation molecule family member 1)
- Slamf6 (SLAM family member 6)
- Sp3 (Sp3 transcription factor)
- Stat5a (signal transducer and activator of transcription 5A)
- Stat5b (signal transducer and activator of transcription 5B)
- Stx11 (syntaxin 11)
- Tcf3 (transcription factor 3)
- Tox (thymocyte selection-associated high mobility group box)
- Tusc2 (tumor suppressor 2, mitochondrial calcium regulator)
- Tyro3 (TYRO3 protein tyrosine kinase)
- Unc13d (unc-13 homolog D)
- Vamp7 (vesicle-associated membrane protein 7)
- Zfp683 (zinc finger protein 683)

GO term: natural killer cell activation
The change in morphology and behavior of a natural killer cell in response to a cytokine, chemokine, cellular ligand, or soluble factor.
Identifier: GO:0030101
Synonyms: NK cell activation
Parent terms: is a lymphocyte activation
Child terms with annotated genes: natural killer cell differentiation (23); natural killer cell proliferation (5); natural killer cell activation involved in immune response (19)
